Procellaria westlandica: curated Gene Ontology annotations
Source: UniProt-GOA
Evidence codes: ISS sequence or structural similarity

mitochondrial inner membrane (cellular component, GO:0005743)
- MT-CYB (Cytochrome b): located in, ISS
